Organism: Homo sapiens
Source: miEAA, TissueAtlas mature

microRNAs (956):
hsa-let-7a-3p, hsa-let-7a-5p, hsa-let-7b-3p, hsa-let-7b-5p, hsa-let-7c-5p, hsa-let-7d-3p, hsa-let-7d-5p, hsa-let-7e-3p, hsa-let-7e-5p, hsa-let-7f-1-3p, hsa-let-7f-2-3p, hsa-let-7f-5p, hsa-let-7g-5p, hsa-let-7i-3p, hsa-let-7i-5p, hsa-miR-1-3p, hsa-miR-100-5p, hsa-miR-101-3p, hsa-miR-103a-3p, hsa-miR-106b-5p, hsa-miR-107, hsa-miR-10a-5p, hsa-miR-10b-3p, hsa-miR-10b-5p, hsa-miR-1179,
hsa-miR-1180-3p, hsa-miR-1181, hsa-miR-1182, hsa-miR-1183, hsa-miR-1185-1-3p, hsa-miR-1185-2-3p, hsa-miR-1202, hsa-miR-1204, hsa-miR-1207-3p, hsa-miR-1207-5p, hsa-miR-1208, hsa-miR-122-5p, hsa-miR-1224-5p, hsa-miR-1225-5p, hsa-miR-1226-5p, hsa-miR-1227-3p, hsa-miR-1227-5p, hsa-miR-1228-3p, hsa-miR-1228-5p, hsa-miR-1229-3p, hsa-miR-1229-5p, hsa-miR-122b-3p, hsa-miR-1233-5p, hsa-miR-1234-3p, hsa-miR-1236-3p,
hsa-miR-1236-5p, hsa-miR-1237-3p, hsa-miR-1237-5p, hsa-miR-1238-3p, hsa-miR-1238-5p, hsa-miR-124-3p, hsa-miR-1244, hsa-miR-1246, hsa-miR-1247-3p, hsa-miR-1249-3p, hsa-miR-1250-5p, hsa-miR-1255b-2-3p, hsa-miR-1258, hsa-miR-125a-3p, hsa-miR-125a-5p, hsa-miR-125b-1-3p, hsa-miR-125b-2-3p, hsa-miR-125b-5p, hsa-miR-126-3p, hsa-miR-126-5p, hsa-miR-1260a, hsa-miR-1260b, hsa-miR-1261, hsa-miR-1264, hsa-miR-1267,
hsa-miR-1268a, hsa-miR-1268b, hsa-miR-127-3p, hsa-miR-1273c, hsa-miR-1275, hsa-miR-1276, hsa-miR-1279, hsa-miR-128-3p, hsa-miR-1281, hsa-miR-1282, hsa-miR-1285-3p, hsa-miR-1285-5p, hsa-miR-1287-5p, hsa-miR-1288-3p, hsa-miR-129-1-3p, hsa-miR-129-2-3p, hsa-miR-129-5p, hsa-miR-1290, hsa-miR-1291, hsa-miR-1294, hsa-miR-1295b-3p, hsa-miR-1296-5p, hsa-miR-1299, hsa-miR-1303, hsa-miR-1304-3p,
hsa-miR-1305, hsa-miR-1306-3p, hsa-miR-1307-3p, hsa-miR-130a-3p, hsa-miR-130a-5p, hsa-miR-130b-3p, hsa-miR-130b-5p, hsa-miR-132-3p, hsa-miR-132-5p, hsa-miR-1321, hsa-miR-1323, hsa-miR-133a-3p, hsa-miR-133b, hsa-miR-134-5p, hsa-miR-135a-3p, hsa-miR-135a-5p, hsa-miR-135b-5p, hsa-miR-136-5p, hsa-miR-139-3p, hsa-miR-139-5p, hsa-miR-140-3p, hsa-miR-140-5p, hsa-miR-141-3p, hsa-miR-142-3p, hsa-miR-142-5p,
hsa-miR-143-3p, hsa-miR-143-5p, hsa-miR-144-3p, hsa-miR-145-3p, hsa-miR-145-5p, hsa-miR-1469, hsa-miR-146a-5p, hsa-miR-146b-5p, hsa-miR-1470, hsa-miR-1471, hsa-miR-148a-3p, hsa-miR-148b-3p, hsa-miR-148b-5p, hsa-miR-149-3p, hsa-miR-149-5p, hsa-miR-150-3p, hsa-miR-150-5p, hsa-miR-151a-3p, hsa-miR-151a-5p, hsa-miR-151b, hsa-miR-152-3p, hsa-miR-1538, hsa-miR-1539, hsa-miR-154-3p, hsa-miR-154-5p,
hsa-miR-155-5p, hsa-miR-1587, hsa-miR-15a-5p, hsa-miR-15b-3p, hsa-miR-15b-5p, hsa-miR-16-2-3p, hsa-miR-16-5p, hsa-miR-17-3p, hsa-miR-17-5p, hsa-miR-181a-3p, hsa-miR-181a-5p, hsa-miR-181b-5p, hsa-miR-181c-5p, hsa-miR-181d-5p, hsa-miR-1825, hsa-miR-184, hsa-miR-185-5p, hsa-miR-186-3p, hsa-miR-186-5p, hsa-miR-187-5p, hsa-miR-188-5p, hsa-miR-18a-5p, hsa-miR-18b-3p, hsa-miR-18b-5p, hsa-miR-1909-5p,
hsa-miR-190a-5p, hsa-miR-191-3p, hsa-miR-1914-3p, hsa-miR-1915-3p, hsa-miR-192-5p, hsa-miR-193a-3p, hsa-miR-193a-5p, hsa-miR-193b-3p, hsa-miR-193b-5p, hsa-miR-194-3p, hsa-miR-194-5p, hsa-miR-195-3p, hsa-miR-195-5p, hsa-miR-196a-5p, hsa-miR-196b-5p, hsa-miR-197-3p, hsa-miR-197-5p, hsa-miR-1972, hsa-miR-1973, hsa-miR-1976, hsa-miR-198, hsa-miR-199a-3p, hsa-miR-199a-5p, hsa-miR-199b-5p, hsa-miR-19a-3p,
hsa-miR-19b-3p, hsa-miR-200a-3p, hsa-miR-200b-3p, hsa-miR-200c-3p, hsa-miR-202-3p, hsa-miR-202-5p, hsa-miR-203a-3p, hsa-miR-204-5p, hsa-miR-205-5p, hsa-miR-2053, hsa-miR-206, hsa-miR-20a-5p, hsa-miR-20b-5p, hsa-miR-21-3p, hsa-miR-21-5p, hsa-miR-210-3p, hsa-miR-211-3p, hsa-miR-211-5p, hsa-miR-2116-3p, hsa-miR-212-3p, hsa-miR-214-3p, hsa-miR-214-5p, hsa-miR-215-5p, hsa-miR-218-5p, hsa-miR-219a-5p,
hsa-miR-22-3p, hsa-miR-22-5p, hsa-miR-221-3p, hsa-miR-222-3p, hsa-miR-223-3p, hsa-miR-224-5p, hsa-miR-2276-3p, hsa-miR-2277-3p, hsa-miR-2278, hsa-miR-2392, hsa-miR-23a-3p, hsa-miR-23b-3p, hsa-miR-23c, hsa-miR-24-3p, hsa-miR-2467-3p, hsa-miR-25-3p, hsa-miR-26a-2-3p, hsa-miR-26a-5p, hsa-miR-26b-3p, hsa-miR-26b-5p, hsa-miR-27a-3p, hsa-miR-27b-3p, hsa-miR-28-5p, hsa-miR-2861, hsa-miR-296-5p,
hsa-miR-299-5p, hsa-miR-29a-3p, hsa-miR-29a-5p, hsa-miR-29b-1-5p, hsa-miR-29b-3p, hsa-miR-29c-3p, hsa-miR-29c-5p, hsa-miR-301a-3p, hsa-miR-302a-3p, hsa-miR-302c-3p, hsa-miR-3064-5p, hsa-miR-30a-3p, hsa-miR-30a-5p, hsa-miR-30b-3p, hsa-miR-30b-5p, hsa-miR-30c-1-3p, hsa-miR-30c-2-3p, hsa-miR-30c-5p, hsa-miR-30d-5p, hsa-miR-30e-3p, hsa-miR-30e-5p, hsa-miR-31-5p, hsa-miR-3121-3p, hsa-miR-3121-5p, hsa-miR-3125,
hsa-miR-3127-5p, hsa-miR-3131, hsa-miR-3132, hsa-miR-3135b, hsa-miR-3137, hsa-miR-3138, hsa-miR-3141, hsa-miR-3144-3p, hsa-miR-3147, hsa-miR-3148, hsa-miR-3149, hsa-miR-3150b-5p, hsa-miR-3154, hsa-miR-3155b, hsa-miR-3156-5p, hsa-miR-3158-5p, hsa-miR-3160-5p, hsa-miR-3161, hsa-miR-3162-3p, hsa-miR-3162-5p, hsa-miR-3163, hsa-miR-3164, hsa-miR-3171, hsa-miR-3173-3p, hsa-miR-3173-5p,
hsa-miR-3174, hsa-miR-3180-3p, hsa-miR-3180-5p, hsa-miR-3184-3p, hsa-miR-3185, hsa-miR-3186-3p, hsa-miR-3187-5p, hsa-miR-3188, hsa-miR-3189-3p, hsa-miR-3190-3p, hsa-miR-3190-5p, hsa-miR-3194-5p, hsa-miR-3195, hsa-miR-3196, hsa-miR-3198, hsa-miR-32-3p, hsa-miR-3202, hsa-miR-320a-3p, hsa-miR-320b, hsa-miR-320c, hsa-miR-320d, hsa-miR-320e, hsa-miR-324-3p, hsa-miR-324-5p, hsa-miR-328-3p,
hsa-miR-329-3p, hsa-miR-330-3p, hsa-miR-331-3p, hsa-miR-335-3p, hsa-miR-335-5p, hsa-miR-337-3p, hsa-miR-338-3p, hsa-miR-338-5p, hsa-miR-33a-5p, hsa-miR-33b-3p, hsa-miR-340-3p, hsa-miR-340-5p, hsa-miR-342-3p, hsa-miR-342-5p, hsa-miR-345-3p, hsa-miR-345-5p, hsa-miR-34a-5p, hsa-miR-34b-3p, hsa-miR-34b-5p, hsa-miR-3605-3p, hsa-miR-3605-5p, hsa-miR-3606-3p, hsa-miR-3609, hsa-miR-361-3p, hsa-miR-361-5p,
hsa-miR-3610, hsa-miR-3613-5p, hsa-miR-3614-5p, hsa-miR-3616-3p, hsa-miR-3617-3p, hsa-miR-362-3p, hsa-miR-362-5p, hsa-miR-3620-3p, hsa-miR-3620-5p, hsa-miR-3621, hsa-miR-3622a-3p, hsa-miR-3622b-5p, hsa-miR-363-3p, hsa-miR-3646, hsa-miR-3648, hsa-miR-3650, hsa-miR-3651, hsa-miR-3652, hsa-miR-3654, hsa-miR-3659, hsa-miR-365a-3p, hsa-miR-365a-5p, hsa-miR-365b-5p, hsa-miR-3660, hsa-miR-3663-3p,
hsa-miR-3663-5p, hsa-miR-3665, hsa-miR-3667-5p, hsa-miR-3675-3p, hsa-miR-3679-3p, hsa-miR-3679-5p, hsa-miR-3680-3p, hsa-miR-3682-3p, hsa-miR-3682-5p, hsa-miR-3689a-5p, hsa-miR-3689b-3p, hsa-miR-3689f, hsa-miR-369-3p, hsa-miR-369-5p, hsa-miR-3692-5p, hsa-miR-370-3p, hsa-miR-3713, hsa-miR-3714, hsa-miR-371a-3p, hsa-miR-371a-5p, hsa-miR-371b-5p, hsa-miR-373-3p, hsa-miR-373-5p, hsa-miR-374a-5p, hsa-miR-374b-3p,
hsa-miR-374b-5p, hsa-miR-374c-5p, hsa-miR-376a-2-5p, hsa-miR-376a-3p, hsa-miR-376a-5p, hsa-miR-376b-5p, hsa-miR-376c-3p, hsa-miR-376c-5p, hsa-miR-377-3p, hsa-miR-378a-3p, hsa-miR-378a-5p, hsa-miR-378b, hsa-miR-378c, hsa-miR-378d, hsa-miR-378e, hsa-miR-378f, hsa-miR-378g, hsa-miR-378i, hsa-miR-378j, hsa-miR-381-3p, hsa-miR-382-5p, hsa-miR-3907, hsa-miR-3911, hsa-miR-3915, hsa-miR-3917,
hsa-miR-3920, hsa-miR-3922-3p, hsa-miR-3923, hsa-miR-3925-3p, hsa-miR-3925-5p, hsa-miR-3926, hsa-miR-3927-5p, hsa-miR-3934-3p, hsa-miR-3934-5p, hsa-miR-3935, hsa-miR-3937, hsa-miR-3938, hsa-miR-3940-3p, hsa-miR-3940-5p, hsa-miR-3945, hsa-miR-3960, hsa-miR-3976, hsa-miR-409-3p, hsa-miR-422a, hsa-miR-423-5p, hsa-miR-424-3p, hsa-miR-424-5p, hsa-miR-425-3p, hsa-miR-425-5p, hsa-miR-4251,
hsa-miR-4253, hsa-miR-4254, hsa-miR-4257, hsa-miR-4259, hsa-miR-4260, hsa-miR-4261, hsa-miR-4269, hsa-miR-4270, hsa-miR-4271, hsa-miR-4274, hsa-miR-4280, hsa-miR-4281, hsa-miR-4284, hsa-miR-4286, hsa-miR-429, hsa-miR-4290, hsa-miR-4291, hsa-miR-4294, hsa-miR-4297, hsa-miR-4298, hsa-miR-4299, hsa-miR-4300, hsa-miR-4304, hsa-miR-4306, hsa-miR-4307,
hsa-miR-4308, hsa-miR-431-3p, hsa-miR-4310, hsa-miR-4311, hsa-miR-4312, hsa-miR-4313, hsa-miR-4314, hsa-miR-4315, hsa-miR-4317, hsa-miR-432-5p, hsa-miR-4322, hsa-miR-4323, hsa-miR-4324, hsa-miR-4327, hsa-miR-4421, hsa-miR-4422, hsa-miR-4423-5p, hsa-miR-4428, hsa-miR-4429, hsa-miR-4430, hsa-miR-4433a-3p, hsa-miR-4433a-5p, hsa-miR-4436a, hsa-miR-4436b-3p, hsa-miR-4436b-5p,
hsa-miR-4440, hsa-miR-4441, hsa-miR-4442, hsa-miR-4443, hsa-miR-4444, hsa-miR-4446-3p, hsa-miR-4446-5p, hsa-miR-4447, hsa-miR-4449, hsa-miR-4450, hsa-miR-4451, hsa-miR-4455, hsa-miR-4456, hsa-miR-4458, hsa-miR-4460, hsa-miR-4462, hsa-miR-4463, hsa-miR-4465, hsa-miR-4466, hsa-miR-4468, hsa-miR-4470, hsa-miR-4472, hsa-miR-4475, hsa-miR-4476, hsa-miR-4478,
hsa-miR-4481, hsa-miR-4482-3p, hsa-miR-4483, hsa-miR-4484, hsa-miR-4485-3p, hsa-miR-4486, hsa-miR-4487, hsa-miR-4488, hsa-miR-4489, hsa-miR-4493, hsa-miR-4494, hsa-miR-4496, hsa-miR-4497, hsa-miR-4499, hsa-miR-449a, hsa-miR-449b-3p, hsa-miR-449b-5p, hsa-miR-449c-3p, hsa-miR-4502, hsa-miR-4505, hsa-miR-4506, hsa-miR-4507, hsa-miR-4508, hsa-miR-450a-5p, hsa-miR-450b-5p,
hsa-miR-4513, hsa-miR-4514, hsa-miR-4515, hsa-miR-4516, hsa-miR-451a, hsa-miR-451b, hsa-miR-452-5p, hsa-miR-4522, hsa-miR-4530, hsa-miR-4531, hsa-miR-4534, hsa-miR-4535, hsa-miR-4538, hsa-miR-4539, hsa-miR-454-3p, hsa-miR-454-5p, hsa-miR-455-3p, hsa-miR-455-5p, hsa-miR-4632-5p, hsa-miR-4633-5p, hsa-miR-4634, hsa-miR-4636, hsa-miR-4638-5p, hsa-miR-4639-3p, hsa-miR-4640-3p,
hsa-miR-4640-5p, hsa-miR-4641, hsa-miR-4642, hsa-miR-4644, hsa-miR-4645-3p, hsa-miR-4646-3p, hsa-miR-4646-5p, hsa-miR-4647, hsa-miR-4648, hsa-miR-4649-3p, hsa-miR-4650-5p, hsa-miR-4651, hsa-miR-4652-3p, hsa-miR-4653-3p, hsa-miR-4654, hsa-miR-4655-3p, hsa-miR-4655-5p, hsa-miR-4656, hsa-miR-4657, hsa-miR-4659a-3p, hsa-miR-4660, hsa-miR-4664-3p, hsa-miR-4665-3p, hsa-miR-4665-5p, hsa-miR-4666b,
hsa-miR-4667-3p, hsa-miR-4667-5p, hsa-miR-4668-3p, hsa-miR-4668-5p, hsa-miR-4669, hsa-miR-4671-3p, hsa-miR-4672, hsa-miR-4673, hsa-miR-4682, hsa-miR-4685-5p, hsa-miR-4687-3p, hsa-miR-4688, hsa-miR-4689, hsa-miR-4690-5p, hsa-miR-4694-5p, hsa-miR-4695-3p, hsa-miR-4695-5p, hsa-miR-4697-3p, hsa-miR-4697-5p, hsa-miR-4698, hsa-miR-4699-3p, hsa-miR-4700-3p, hsa-miR-4701-3p, hsa-miR-4701-5p, hsa-miR-4706,
hsa-miR-4707-5p, hsa-miR-4710, hsa-miR-4711-3p, hsa-miR-4712-5p, hsa-miR-4713-3p, hsa-miR-4714-5p, hsa-miR-4716-3p, hsa-miR-4716-5p, hsa-miR-4717-3p, hsa-miR-4721, hsa-miR-4723-3p, hsa-miR-4725-3p, hsa-miR-4725-5p, hsa-miR-4726-5p, hsa-miR-4728-3p, hsa-miR-4728-5p, hsa-miR-4730, hsa-miR-4731-3p, hsa-miR-4732-3p, hsa-miR-4732-5p, hsa-miR-4733-5p, hsa-miR-4734, hsa-miR-4736, hsa-miR-4738-3p, hsa-miR-4739,
hsa-miR-4740-3p, hsa-miR-4740-5p, hsa-miR-4741, hsa-miR-4743-5p, hsa-miR-4745-5p, hsa-miR-4746-3p, hsa-miR-4746-5p, hsa-miR-4748, hsa-miR-4749-3p, hsa-miR-4749-5p, hsa-miR-4750-5p, hsa-miR-4753-3p, hsa-miR-4753-5p, hsa-miR-4755-3p, hsa-miR-4756-3p, hsa-miR-4758-3p, hsa-miR-4758-5p, hsa-miR-4763-3p, hsa-miR-4763-5p, hsa-miR-4767, hsa-miR-4768-3p, hsa-miR-4769-3p, hsa-miR-4769-5p, hsa-miR-4773, hsa-miR-4775,
hsa-miR-4776-5p, hsa-miR-4778-5p, hsa-miR-4784, hsa-miR-4787-3p, hsa-miR-4787-5p, hsa-miR-4788, hsa-miR-4793-3p, hsa-miR-4793-5p, hsa-miR-4796-5p, hsa-miR-4800-5p, hsa-miR-483-3p, hsa-miR-483-5p, hsa-miR-484, hsa-miR-485-3p, hsa-miR-486-5p, hsa-miR-487b-3p, hsa-miR-488-3p, hsa-miR-490-5p, hsa-miR-491-3p, hsa-miR-492, hsa-miR-493-3p, hsa-miR-494-3p, hsa-miR-495-3p, hsa-miR-497-5p, hsa-miR-498-5p,
hsa-miR-499a-5p, hsa-miR-5001-5p, hsa-miR-5003-3p, hsa-miR-5006-5p, hsa-miR-5007-5p, hsa-miR-5008-5p, hsa-miR-500a-3p, hsa-miR-500a-5p, hsa-miR-500b-5p, hsa-miR-501-3p, hsa-miR-501-5p, hsa-miR-5010-3p, hsa-miR-5010-5p, hsa-miR-502-3p, hsa-miR-502-5p, hsa-miR-505-3p, hsa-miR-5088-5p, hsa-miR-5090, hsa-miR-5100, hsa-miR-512-3p, hsa-miR-513a-3p, hsa-miR-513a-5p, hsa-miR-513b-5p, hsa-miR-513c-5p, hsa-miR-514b-5p,
hsa-miR-515-3p, hsa-miR-516a-5p, hsa-miR-516b-5p, hsa-miR-517c-3p, hsa-miR-5187-3p, hsa-miR-5187-5p, hsa-miR-5189-5p, hsa-miR-518a-3p, hsa-miR-518a-5p, hsa-miR-518b, hsa-miR-518c-5p, hsa-miR-518d-3p, hsa-miR-5190, hsa-miR-5194, hsa-miR-5195-3p, hsa-miR-5196-3p, hsa-miR-5196-5p, hsa-miR-5197-3p, hsa-miR-519d-3p, hsa-miR-519e-3p, hsa-miR-519e-5p, hsa-miR-520a-3p, hsa-miR-520b-3p, hsa-miR-520c-3p, hsa-miR-520d-3p,
hsa-miR-520e-3p, hsa-miR-520f-3p, hsa-miR-520g-3p, hsa-miR-520h, hsa-miR-521, hsa-miR-522-3p, hsa-miR-525-3p, hsa-miR-525-5p, hsa-miR-526b-3p, hsa-miR-526b-5p, hsa-miR-532-3p, hsa-miR-532-5p, hsa-miR-539-5p, hsa-miR-542-5p, hsa-miR-543, hsa-miR-545-3p, hsa-miR-548a-5p, hsa-miR-548ae-3p, hsa-miR-548ag, hsa-miR-548ai, hsa-miR-548aj-3p, hsa-miR-548am-5p, hsa-miR-548ap-3p, hsa-miR-548aq-5p, hsa-miR-548az-5p,
hsa-miR-548b-3p, hsa-miR-548c-3p, hsa-miR-548d-3p, hsa-miR-548d-5p, hsa-miR-548f-3p, hsa-miR-548g-3p, hsa-miR-548m, hsa-miR-548n, hsa-miR-548q, hsa-miR-548t-5p, hsa-miR-548x-3p, hsa-miR-548y, hsa-miR-550a-3-5p, hsa-miR-550a-5p, hsa-miR-550b-2-5p, hsa-miR-551b-3p, hsa-miR-556-3p, hsa-miR-557, hsa-miR-5571-5p, hsa-miR-5572, hsa-miR-5580-3p, hsa-miR-5581-5p, hsa-miR-5583-5p, hsa-miR-5584-3p, hsa-miR-5585-3p,
hsa-miR-5587-5p, hsa-miR-561-5p, hsa-miR-563, hsa-miR-564, hsa-miR-5681b, hsa-miR-5684, hsa-miR-5685, hsa-miR-5696, hsa-miR-5699-3p, hsa-miR-5700, hsa-miR-5701, hsa-miR-5703, hsa-miR-5704, hsa-miR-5708, hsa-miR-572, hsa-miR-5739, hsa-miR-574-3p, hsa-miR-574-5p, hsa-miR-575, hsa-miR-576-5p, hsa-miR-5787, hsa-miR-582-5p, hsa-miR-583, hsa-miR-584-5p, hsa-miR-590-5p,
hsa-miR-595, hsa-miR-598-3p, hsa-miR-601, hsa-miR-602, hsa-miR-605-5p, hsa-miR-6068, hsa-miR-6069, hsa-miR-6073, hsa-miR-6074, hsa-miR-6075, hsa-miR-6076, hsa-miR-6083, hsa-miR-6084, hsa-miR-6085, hsa-miR-6086, hsa-miR-6088, hsa-miR-6089, hsa-miR-609, hsa-miR-6090, hsa-miR-610, hsa-miR-6124, hsa-miR-6125, hsa-miR-6126, hsa-miR-6127, hsa-miR-6129,
hsa-miR-613, hsa-miR-6130, hsa-miR-6131, hsa-miR-6132, hsa-miR-6133, hsa-miR-614, hsa-miR-615-3p, hsa-miR-6165, hsa-miR-617, hsa-miR-622, hsa-miR-623, hsa-miR-625-3p, hsa-miR-629-3p, hsa-miR-630, hsa-miR-631, hsa-miR-634, hsa-miR-636, hsa-miR-638, hsa-miR-640, hsa-miR-642a-3p, hsa-miR-642b-3p, hsa-miR-642b-5p, hsa-miR-6500-3p, hsa-miR-6500-5p, hsa-miR-6503-3p,
hsa-miR-6503-5p, hsa-miR-6505-3p, hsa-miR-6507-3p, hsa-miR-6507-5p, hsa-miR-6508-5p, hsa-miR-6509-3p, hsa-miR-6509-5p, hsa-miR-6510-5p, hsa-miR-6511a-3p, hsa-miR-6511a-5p, hsa-miR-6511b-3p, hsa-miR-6511b-5p, hsa-miR-6512-5p, hsa-miR-6514-3p, hsa-miR-6515-3p, hsa-miR-652-3p, hsa-miR-652-5p, hsa-miR-654-3p, hsa-miR-654-5p, hsa-miR-655-3p, hsa-miR-656-3p, hsa-miR-659-3p, hsa-miR-660-5p, hsa-miR-662, hsa-miR-663a,
hsa-miR-663b, hsa-miR-664a-3p, hsa-miR-664a-5p, hsa-miR-664b-3p, hsa-miR-664b-5p, hsa-miR-665, hsa-miR-670-5p, hsa-miR-671-5p, hsa-miR-6716-3p, hsa-miR-6716-5p, hsa-miR-6717-5p, hsa-miR-6722-3p, hsa-miR-6724-5p, hsa-miR-7-2-3p, hsa-miR-7-5p, hsa-miR-708-5p, hsa-miR-711, hsa-miR-718, hsa-miR-758-5p, hsa-miR-760, hsa-miR-762, hsa-miR-764, hsa-miR-765, hsa-miR-766-3p, hsa-miR-766-5p,
hsa-miR-767-3p, hsa-miR-769-3p, hsa-miR-769-5p, hsa-miR-770-5p, hsa-miR-874-3p, hsa-miR-877-5p, hsa-miR-885-5p, hsa-miR-887-3p, hsa-miR-892a, hsa-miR-892b, hsa-miR-892c-3p, hsa-miR-9-3p, hsa-miR-9-5p, hsa-miR-92a-3p, hsa-miR-92b-3p, hsa-miR-93-5p, hsa-miR-933, hsa-miR-934, hsa-miR-936, hsa-miR-937-3p, hsa-miR-937-5p, hsa-miR-939-3p, hsa-miR-939-5p, hsa-miR-940, hsa-miR-95-3p,
hsa-miR-96-5p, hsa-miR-98-3p, hsa-miR-98-5p, hsa-miR-99a-5p, hsa-miR-99b-3p, hsa-miR-99b-5p

microRNA set: adipocyte
